Organism: Gallus gallus
Source: miRDB v6.0
Method: targets predicted by MirTarget, scored from 50 to 100; a score above 80 is most likely real

Predicted targets, score 80 to 90 (119):
ACSBG2 ACTN1 AIDA ANKS1A AP1M1 ARFGEF2 ARID5B ARRDC4 ATP12A ATP2B4 ATRN BCL11A BEGAIN BLTP1 BTG2 CCNL2 CDCA2 CDK17 CNOT1 COG5 COL5A2 COLQ CPE CSNK1A1 CSRNP1
DGKH DLL1 DNAJB9 ECI1 EGFLAM EIF4G2 ERGIC2 ERP29 EXOSC7 FAM46D FGF13 FOXJ2 FRYL GALNT16 GREM2 HIPK3 ITM2A ITPR1 KCNA6 KCNV1 KDM4B KLHL14 LOC423499 LOC769317 LYPD6
MBNL3 MED13L MPP1 MSH4 NMUR1 NOVA1 OPN3 P4HA2 PCDH11X PCDH17 PIGA PLCXD3 POLL PPME1 PPP6C PRKAA2 PROKR1 PRRG1 PRRG3 PSTPIP2 PTRHD1 RAB23 RAP1A RBM15 RCAN1
RCOR3 RIC1 RIMS2 RIPOR2 RNF152 RPS6KA6 RUNDC1 SACK1F SAMSN1 SCN1A SCYL2 SDC2 SELENOF SERPIND1 SERTAD2 SHISA5 SLC24A3 SLC25A36 SLC2A13 SMG7 SRSF2 ST6GAL2 STX12 SYNJ1 TAOK1
TBC1D12 TBL1XR1 TIMD4 TLE4 TNFAIP6 TOB1 TOB2 TRAF3 TRIM36 TRPM7 TSC22D1 TSPAN4 USP3 USP6NL USP7 USP8 VPS26A WDR33 ZSWIM6

Predicted targets, score 90 to 100 (88):
PLCXD2 SLC6A1 PAPD5 JMY FETUB SEPHS1 ACTC1 NBEAL1 FHIP2A RBPMS2 GPAT3 BSDC1 NOL4 GPR63 DMXL1 PRKAR1A NRP1 CUX1 ZCCHC6 TIPIN USP47 ISCA1 C6orf62 PDPK1 TMF1
CORO2A EIF4E P2RY12 CACNA2D1 USP37 ULK2 TRHDE PLEKHB2 PAPD7 HMP19 IQGAP2 PCGF3 DUSP10 BRWD3 GABRA5 CERT1 F2R TFCP2L1 HOMER1 CREG2 DEK ELK4 REV3L YWHAH APPL1
CCSER2 SVIL KMT5B ADAM10 HIVEP1 GABPA MMD SNX25 ING3 FAM174B MIER3 PRDM1 MCFD2 XPO4 MMP16 UQCRB UBE2W NPY NHLRC3 FAM20C PRTFDC1 PPP1R12A AGFG1 RNASEH2B GOLGA4
PAK3 KAT2B YWHAG MOCS3 LRWD1 ANGEL1 SLITRK4 QKI SGO1 EFR3A RCOR1 WWP2 ANAPC10

Transcript models since retired from RefSeq, score 80 or more (136):
- XM_015289203
- XM_015290375
- XM_015281416
- XM_015281417
- XM_015292021
- XM_015278254
- XM_015292018
- XM_015292876
- XM_015289737
- XM_015289871
- XM_015276562
- XM_015295634
- XM_004947065
- XM_015280483
- XM_015280834
- XM_004941932
- XM_015280485
- XM_015281255
- XM_004947064
- XM_015287395
- XM_015294024
- XM_015282980
- XM_015277634
- XM_015289870
- XM_015278246
- XM_004938467
- XM_015297651
- XM_015282285
- XM_015280833
- XM_015279485
- XM_015301839
- XM_015287966
- XM_015295632
- XM_015296712
- XM_015295999
- XM_015281413
- XM_015284454
- XM_015293053
- XM_015278247
- XM_015281412
- XM_015278514
- XM_004947066
- XM_421038
- XM_015278513
- XM_015286699
- XM_015288128
- XM_015281656
- XM_015284688
- XM_015275979
- XM_421964
- XM_015287969
- XM_004940702
- XM_422162
- XM_420249
- XM_004936599
- XM_015297650
- XM_015296702
- XM_015288121
- XM_015275870
- XM_015288398
- XM_015278248
- XM_015285501
- XM_015301861
- XM_004941933
- XM_015278255
- XM_015289202
- XM_003641410
- XM_015280140
- NM_001030897
- XM_015292594
- XM_015296705
- XM_015291494
- XM_015278515
- XM_003641409
- XM_015287789
- XM_004947063
- XM_015286823
- XM_015282284
- XM_015277581
- XM_015299096
- XM_015296714
- XM_015296239
- XM_015292591
- XM_015282279
- XM_015277636
- XM_015278253
- XM_015287792
- XM_015290641
- XM_015287791
- XM_015287974
- XM_004947062
- XM_015284690
- XM_015285500
- XM_015278245
- XM_015287794
- XM_015296708
- XM_015281657
- XM_015295638
- XM_015292596
- XM_015283123
- XM_015280234
- XM_015286703
- XM_015289067
- XM_015285499
- XM_015286702
- XM_015280235
- XM_015301833
- XM_015293052
- XM_015291493
- XM_015295639
- XM_004947068
- XM_015281736
- XM_015281819
- XM_015280831
- XM_015282785
- XM_015280829
- XM_015284689
- XM_015297580
- XM_426268
- XM_015292593
- XM_004938325
- XM_015284687
- XM_015280996
- XM_015281658
- XM_015293054
- XM_015278249
- XM_015277635
- XM_015287788
- XM_004942673
- XM_015280830
- XM_015297653
- XM_015282445
- XM_015294779
- XM_417347
- XM_015281735
- XM_015296703

microRNA: gga-miR-6630-3p
